MULTIPLE ENDOCRINE NEOPLASIA
Homo sapiens, Enrichr library Jensen DISEASES Curated 2025

Set type: genes associated with a disease
Resource: http://diseases.jensenlab.org/

Genes (9):
CDKN1B, MEN1, KRT1, ACTB, KRT14, LGALS7, KRT5, ACTG1, RET
